Organism: Homo sapiens
Source: miEAA, GO Annotations indirect mature

microRNAs (63):
- hsa-miR-1199-5p
- hsa-miR-1249-5p
- hsa-miR-1304-3p
- hsa-miR-1470
- hsa-miR-147a
- hsa-miR-150-5p
- hsa-miR-186-3p
- hsa-miR-1915-3p
- hsa-miR-195-5p
- hsa-miR-216b-5p
- hsa-miR-24-3p
- hsa-miR-3135b
- hsa-miR-3652
- hsa-miR-3664-5p
- hsa-miR-3911
- hsa-miR-4430
- hsa-miR-4438
- hsa-miR-4510
- hsa-miR-4639-3p
- hsa-miR-4693-3p
- hsa-miR-4726-3p
- hsa-miR-4779
- hsa-miR-498-5p
- hsa-miR-5001-3p
- hsa-miR-501-5p
- hsa-miR-5186
- hsa-miR-5193
- hsa-miR-520g-3p
- hsa-miR-520h
- hsa-miR-532-5p
- hsa-miR-548p
- hsa-miR-5581-3p
- hsa-miR-5702
- hsa-miR-574-5p
- hsa-miR-583
- hsa-miR-6077
- hsa-miR-6127
- hsa-miR-6129
- hsa-miR-6130
- hsa-miR-6133
- hsa-miR-644a
- hsa-miR-6504-3p
- hsa-miR-6728-3p
- hsa-miR-6749-3p
- hsa-miR-6751-3p
- hsa-miR-6764-5p
- hsa-miR-6778-3p
- hsa-miR-6791-3p
- hsa-miR-6794-3p
- hsa-miR-6797-5p
- hsa-miR-6807-5p
- hsa-miR-6829-3p
- hsa-miR-6836-3p
- hsa-miR-6840-3p
- hsa-miR-6847-5p
- hsa-miR-6854-5p
- hsa-miR-6867-5p
- hsa-miR-6872-3p
- hsa-miR-6873-5p
- hsa-miR-6890-3p
- hsa-miR-7151-3p
- hsa-miR-744-5p
- hsa-miR-9500

microRNA set: positive regulation of non-canonical Wnt signaling pathway via JNK cascade (GO:1901231)
